Transcription factor: ZNF232 (zinc finger protein 232)
Species: Homo sapiens
Database: ChEA3 tissue library, cervix
Content: genes co-expressed with the factor in samples of this tissue

Co-expressed genes (300):
TIGD2, ZNF473, POLR1E, LYSMD1, ADO, NT5C3B, RNASEH1, DUS2, RPRD1A, ALKBH2, SUV39H2, ABCB10, KAT8, RP11-288C17.1, NCBP2AS2, TRIM32, COQ2, LYRM9, PIP5K1B, REEP1, DLG2, ZSCAN32, RP11-111H13.1, PAX6, DONSON,
DLX1, TMEM178B, FAM216A, WDR43, ZNF749, LRRC46, UQCC4, FAM27E3, WDCP, SKIDA1, HOXD8, ZFP62, SLC16A6P1, MFAP3, RP11-717K11.2, MRPL35, AK2, DNAAF19, RP11-577H5.1, FAM187A, KICS2, ZNF77, RBAK, LIN9, DNAJC9,
PDZD8, CCNE1, ZNF792, ZIC5, SLC25A20, SGO1, HSPA14, KBTBD7, PCGF6, MAGEA3, ZNF775, CPB2, SIRT4, RCC1, RP3-461F17.3, RITA1, GTF3C2, CDH9, ZNF629, CTC-471F3.5, DFFBP1, ZKSCAN4, ZNRF2P2, HNRNPA1L2, PFN4,
SLC9B2, TMX2P1, PRELID3B, SAP30, FAM184B, FUBP1, SLC25A38, STARD7, GPR158, AC004967.7, PMF1-BGLAP, CH507-9B2.1, RP11-1415C14.4, SNAPC3, TYW3, ERG, GRPEL2, MRGBP, JTB, PKP4, NUDT4B, NUDT4P2, UQCC5, ENKD1, PPOX,
ODAD3, TMEM253, DHRS4L1, MEMO1, ALDH1B1, KDM4D, DIO2, OR7E126P, DCAKD, OTUD6B, ARIH2, TIMM29, MPDU1, EMC8, MARS2, TLCD4-RWDD3, GCSH, ADCYAP1R1, VDAC1P8, ZBTB24, KITLG, PRKX, C22orf46P, HOXB7, GDE1,
GGTA2P, CTNNA2, METTL1, TMEM177, PIGM, VSIG10, TUBE1, TWNK, KLHL31, MRS2, ZNF691, DUS4L, DPH2, SUMO2P17, TRIM7, COL19A1, PDCD2, RPL37A, TIMCC, ZNF511, TIMM8A, COQ9, AC004381.6, MIGA1, PPIE,
CFAP20, DYRK2, FBXO9, MBLAC2, ZNF416, CENPN, RP11-562I5.2, PDCD2L, PLAG1, RP11-381E24.1, FTSJ3, PABIR1, PYGO2, RSAD1, WARS2, SLC22A2, ZNF343, BRINP3, DHRS4L2, CBY3, ZNF816-ZNF321P, CDC7, SOHLH2, ASPRV1, MTARC2,
OR1F12P, YY1, RTN4IP1, ZFP69, SRSF1, SAMD15, FKBP4, PSRC1, TBCE, ATP6V1G2, DOK1, NUDT5, CTD-2521M24.13, ZNF514, CACFD1, ITFG1, SMIM11, C2orf68, FIZ1, PEX11A, AMD1, GCSHP5, SMAD6, PMS2P4, CT83,
PRPF31, FAM185A, ZNF286B, TARDBP, CCS, ABC13-48559800H2.1, IGF2BP1, RILP, ACSBG2, QRSL1, FAM86EP, AC002310.17, RP11-480G7.2, NPRL2, TMEM120A, MIEF1, NENF, RFXAP, MSI1, CFAP418, RP11-573D15.1, SIX3, RP3-468K18.6, PRR15L, RP11-475E11.9,
FAM185BP, TRIM67, ZNF593, PSMG1, RPL7AP66, PTPMT1, MACIR, TUSC2, ZRANB2, ZNF239, IQCH, CTD-3105H18.18, DDHD2, SAPCD2, MRPL36, ADAMTS18, TEKT4P2, LSM11, TFB2M, CSTF3, AARSD1, HOXC9, TCFL5, FOXB1, ASB13,
LSM12P1, RANBP6, HRC, MRPS9, CALHM1, RBFA, PAXBP1, ZNF57, HDAC1, HMGN1P16, GNG3, DHRS13, GFM2, MRPL16, EPOP, CAP2, RP11-1021N1.1, CHEK2P2, TTC41P, HMGB3P24, BMI1, VN1R81P, USP30, SERBP1, ZNF607,
MSX1, HEMK2, MTX1LP, RP11-820K3.2, CBY1, GNRHR2P1, ETHE1, USP39, CRY1, KLK2, AL008723.1, ITGAD, PPAT, FAM27B, CCDC51, CBX3P9, GLRA1, PSMG3, MYADML, GAPDHP68, CTC-360J11.4, RABEP1, BCLAF1P2, CT45A8, TPI1P1
